Set: CMK115
Species: Homo sapiens
Database: Harmonizome dataset CCLE Cell Line Gene CNV Profiles
Description: cell line derived from haematopoietic_and_lymphoid_tissue (Cancer Cell Line Encyclopedia)
Set type: cell line
Association: gene-cell line associations by copy number variation of gene across cell lines
Measurement: copy number variation by microarray

High copy number (1188):
PRMT9 GPC6 MMP23A TRPM2 PDZD8 PELO ITGA1 KIF11 MOCS2 LOC257396 R3HDM4 RSRP1 MED16 ITGA2 PRMT2 CPPED1 ASRGL1 EPHX1 PTPN3 LINC00317 FRY RNASE3 RNASE2CP CLIC6 LINC00160
OLIG1 LINC01548 OLIG2 EPCIP LOC100288637 LINC01426 LINC00310 DONSON PAXBP1-AS1 CFAP298 CRYZL1 IFNAR1 IL10RB-DT ATP5PO SLC5A3 LINC00649 IFNGR2 IFNAR2 SYNJ1 LINC00308 YBEY DIP2A-IT1 C21orf58 PCNT KRTAP19-2
KRTAP19-3 KRTAP19-1 KRTAP19-4 KRTAP19-5 KRTAP13-4 KRTAP13-3 LOC339622 KRTAP15-1 MIR155 LINC00515 KRTAP13-1 LINC00158 MIR4327 KRTAP13-2 KRTAP27-1 KRTAP23-1 MIR155HG KRTAP26-1 KRTAP19-8 KRTAP24-1 KRTAP25-1 LINC00307 CLDN8 GRIK1-AS1 ATP5PF
JAM2 GABPA CLDN17 MRPS6 KRTAP11-1 KRTAP20-4 KRTAP21-3 KRTAP21-2 KRTAP6-3 KRTAP20-1 KRTAP21-1 KRTAP22-1 KRTAP22-2 KRTAP6-2 KRTAP6-1 KRTAP20-3 KRTAP19-7 KRTAP20-2 KRTAP19-6 KRTAP8-1 KRTAP7-1 LINC00113 LINC00314 ADAMTS5 MIR4759
LINC00161 ADAMTS1 TCP10L SON GART DNAJC28 TMEM50B C1QL3 TMPRSS15 LINC00159 PTER SMIM11 KCNE2 RCAN1 MIRLET7C MIR99A MIS18A EVA1C MRAP SNORA80A URB1-DT URB1 IGSF9B MIR4697 SOD1
SCAF4 APP RUNX1-IT1 EPCIP-AS1 MRPL39 B3GAT1 B3GAT1-DT LOC100128239 THYN1 ACAD8 JAM3 NCAPD3 PAXBP1 LINC01549 MIR802 ITSN1 MCM3AP-AS1 SPATC1L FTCD LSS MCM3AP LINC00320 LINC00189 S100B BACH1
USP16 CCT8 MAP3K7CL HEMK2 LTN1 RWDD2B SPATA19 KRTAP10-3 KRTAP10-2 KRTAP10-1 TSPEAR-AS2 KRTAP10-8 KRTAP10-5 KRTAP10-4 KRTAP12-1 KRTAP12-2 KRTAP12-3 KRTAP12-4 KRTAP10-9 KRTAP10-11 KRTAP10-7 PICSAR LINC00163 SSR4P1 KRTAP10-12
UBE2G2 SUMO3 PTTG1IP CHODL D21S2088E LRRC3 LRRC3-DT KCNE1 RRP1 LOC284837 CSTB PDXK SNX19 LINC03147 C21orf91-OT1 C21orf91 MIR125B2 TIAM1 RUNX1 CYYR1 VPS26B HSPA13 ABCC13 BTG3 CXADR
ANKRD20A11P HYLS1 PUS3 DDX25 CBR1 SETD4 SAMSN1 SAMSN1-AS1 PATE4 STT3A ACRV1 PATE1 PATE2 CHEK1 EI24 LOC388813 PATE3 FEZ1 CDON GLB1L3 SENCR FLI1 KCNJ1 KCNJ5-AS1 KCNJ5
TP53AIP1 ARHGAP32 CBR3 KIRREL3-AS2 COL6A1 LOC100129027 NCAM2 LOC541473 NFRKB APLP2 TMEM45B ADAMTS15 ST14 PRDM10-DT ADAMTS8 ZBTB44 PWP2 GATD3 SLC35E2A CDK11A CDK11B FAM47B GRIK1-AS2 GRIK1 MAGEB16
KRTAP10-10 KRTAP10-6 LINC01547 SLX9 ITGB2 ITGB2-AS1 RRP1B TRAPPC10 AGPAT3 ESAM NRGN VSIG2 MSANTD2 LIPI DIP2A WDR4 CHAF1B MORC3 RPUSD4 TMEM218 ROBO3 ROBO4 HEPN1 HEPACAM GSEC
SIRAL1 SRPRA FOXRED1 TIRAP DCPS CLDN14 CCDC15 PDE9A BARX2 DOP1B CBR3-AS1 MIR3167 KIRREL3-AS3 POFUT2 LOC642852 ADARB1 COL6A2 PCBP3 PRDM10 IL10RB DSCAM-AS1 MIR4760 LINC00323 DSCAM-IT1 PLAC4
MIR3197 RIPK4 BACE2 LINC00479 LINC00111 MX2 LINC00112 MX1 FAM3B CFAP47 TMEM47 FAM47A PCP4 FAM47C DYNLT3 XK CYBB NDUFV3 DUSP21 PKNOX1 CBS U2AF1 LINC01281 CRYAA SLC2A14
SLC2A3 EXD3 MIR99AHG RBM11 OTC RIPPLY3 VPS26C PIGP DSCR9 SIM2 ST3GAL4 MCU LINC00550 PKNOX2 RSPH1 TFF1 TFF3 TFF2 TMPRSS3 ZNF295-AS1 ZBTB21 UMODL1-AS1 ABCG1 UBASH3A ATXN8OS
COL18A1-AS2 COL18A1-AS1 SLC37A1 SPATA6 FAM66C KRABD4 PRDM15 IGSF5 MID1IP1 TSPEAR SRPX PCDH9-AS2 NRIP1 LINC00348 TYRO3P ISL2 NYX GPR82 GPR34 NRG4 FBXO22-AS1 FBXO22 MIR4313 CIMAP1C DNM1P35 LINC00313
LINC00319 PCDH9-AS3 FST HLCS POTED RPGR B3GALT5 CFAP410 DNMT3L PFKL AIRE ICOSLG DYRK1A PCDH20 MIR302F SLC37A2 DIAPH3-AS2 TDRD3 DIAPH3-AS1 DIAPH3 DSCAM MIR3169 C2CD2 DLG2 DIPK2B
H2AP NDUFS4 C22orf42 FUNDC1 PPP1R2C MAOB NDP TMEM266 DDX3X LOC100132831 USP9X MFAP2 SPMAP2 ATP13A2 PIK3R3 OR52N1 ETFA SH3BGR LCA5L GET1 IDH3A KCNJ6 LOC91450 SH2D7 LINC00114
ETS2 CIB2 DSCR10 KCNJ15 LOC645752 LOC100133286 KIRREL3 KLHL1 CHST7 NUDT11 TSPAN3 NR0B1 SLC38A5 GPKOW PRAF2 WDR45 PORCN FTSJ1 TFE3 CCDC120 GRIPAP1 KCND1 OTUD5 SYP PLP2
PRICKLE3 DGKK BMP15 LANCL3 EDNRB MAOA LINC00331 SNX33 CSPG4 PCDH17 TTC3 B3GALT5-AS1 XAGE5 MIR3665 SCEL LINC00446 SLAIN1 CASK SLITRK1 ACOD1 BTF3P11 MAGEB2 MAGEB3 MAGEB1 MAGEB4
TBC1D2B PSMG1 BRWD1-AS1 HMGN1 DSCR4 DSCR8 NEIL1 MIR631 MAN2C1 GOLGA6D GOLGA6C PRMT2IP COMMD4 ACSBG1 LOC253044 LINGO1 MAGED1 GOLGA6A LOC100506422 SLC9A7 ZNF674-AS1 RP2 LINC01545 LINC00597 GSPT2
NUDT10 EBP WDR13 GLOD5 TBC1D25 WAS RBM3 PQBP1 SUV39H1 TIMM17B ERAS PIM2 SLC35A2 PCSK1N MAGIX GAGE12C GAGE1 GAGE5 GAGE4 GAGE6 GAGE13 GAGE8 PAGE1 FOXP3 PPP1R3F
GAGE7 GAGE12H GAGE12I GAGE12J GAGE12B GAGE12D GAGE12E GAGE12F GAGE12G GAGE2D GAGE2E GAGE2A GAGE2B GAGE2C CCNB3 AKAP4 PSTPIP1 FBXL3 CLN5 PAGE4 MYCBP2-AS1 NDFIP2-AS1 RBM26-AS1 HYKK CHRNA5
IREB2 PSMA4 IMP3 MPC1L MED14 ATP6AP2 CXorf38 POU4F1 BCOR OBI1 SPANXN5 RNU6-69P DNAJA4 SKIC8 INA HUNK RPEL1 NT5C2 PCGF6 UBE2Q2 PRRG1 SLITRK6 CAAP1 CHRNA3 CHRNB4
LINC00333 KCTD12 MYCBP2 BRWD1 CRABP1 AGAP7P LOC283731 UXT UXT-AS1 CXXC1P1 ISLR2 ISLR STRA6 RCN2 MZT1 PPCDC ZNF674 SCAMP5 BORA DIS3 SNUPN UBL7-DT UBL7 XAGE3 TASL
GK RBM26 HDAC6 SSX5 GATA1 ZNF81 ZNF182 CCDC22 SHROOM4 SIN3A ST20-AS1 PPP4R3C MTHFS ST20-MTHFS ST20 PTPN9 ETS1 MIR502 MIR188 MIR501 MIR532 MIR362 MIR500A MIR500B MIR660
USP27X-DT USP27X NDFIP2 CTSH MORF4L1 MINAR1 LOC100133091 ADAMTS7 MIR184 TMED3 PIK3AP1 EFHC2 ANKRD20A9P SPRY2 TUSC1 MIR548F5 CTAGE11P BUB1 GLB1L2 HCN4 LINC00381 NDUFB8 SEC31B SSX1 SSX3
UCHL3 SEMA7A LOC729739 CYP11A1 HEXA-AS1 RGN OR52N5 LINC00347 LMO7DN DACH1 HMG20A CFP ELK1 ZNF41 TIMP1 MIR4769 ARAF CCDC33 EDC3 CLK3 ARID3B SCAMP2 FAM219B MPI COX5A
RPP25 JADE3 SNORA12 VENTXP1 CWF19L1 RASGRF1 LINC00351 CACNA1F PIBF1 BCL2A1 PRKN LINC00927 CLCN5 KDM6A TAB3 ANKRD34C LOC646938 SLIT1-AS1 LCOR NEO1 SIK1 KDM5C TSPYL2 GPR173 KLF12
LOXL4 MIR1287 LMO7 CNNM1 WNT8B BLOC1S2 OR7E156P OLMALINC SCD OR2T29 TMEM202 HIF1AN NKX2-3 SMC1A RIBC1 HSD17B10 UBA1 INE1 USP11 CDK16 ZNF157 SNORA11C RBM10 NDUFB11 MIR630
HEXA CNNM2 ADPGK-AS1 HIGD2B AS3MT CYP17A1 SYN1 REC114 BORCS7-ASMT BORCS7 NPTN INSYN1 CD276 TBC1D21 ARIH1 CYP1A1 TPTE2P3 CYP1A2 LMAN1L ULK3 CPLX3 MIR4513 CSK KCNIP2-AS1 KCNIP2
CHUK OGA FGF8 NPM3 CPN1 ERLIN1 MAGEB6 MAGEB18 ZNF630 DCAF8L2 MAGEB10 DCAF8L1 OBI1-AS1 TBC1D4 IL16 STOML1 BTRC LOC729911 NOLC1 PPRC1 IQSEC2 SSX8P SSX7 LOXL1-AS1 LOXL1
FRAT1 ARHGAP19 HPS6 EBPL GOT1 R3HCC1L KPNA3 CCDC70 MIR4685 HPS1 MIR4703 TMEM272 PYROXD2 DHRS12 WDFY2 CAB39L SETDB2 MLNR RCBTB1 CDADC1 PEAK1 PKD2L1 ZFAND6 FAH LINC00433
CELF6 STARD5 TMC3 PKM PARP6 ENTPD7 CUTC COX15 SLC25A28 ARL11 RNU6-64P TLNRD1 MESD MIR4514 SENP8 PHF11 TAF5 GOLGA6B CFAP161 MIR3158-1 MIR3158-2 OPCML NR2E3 POLL FBXW4
DPCD GRAMD2A ADPGK BBS4 SENP1 TMEM106C MIR3156-3 CALHM2 ST13P4 PITX3 ELOVL3 MARVELD1 ANKRD2 C10orf62 FTHL17 LDB1 MIR1307 MIR1297 MIR5007 LINC00558 ATP5MK ARNT2 CNMD SUGT1 OLFM4
CTAGE10P FRAT2 SH3PXD2A-AS1 DLEU7 MMS19 DLEU7-AS1 RNASEH2B-AS1 MYO9A MIR221 MIR222 SPRYD7 ABHD17C GOLGA7B CALHM3 CRTAC1 KLF5 MIR549A MIRLET7F2 MIR98 LINC00353 COMMD6 VPS36 CKAP2 THSD1 ZDHHC11
COL2A1 MIR3613 KCNRG TRIM13 DLEU1 SLC48A1 ARMH3 DNMBP-AS1 DNMBP MIR759 PCDH8 RPAP3 MIR16-1 MIR15A ENDOU SFRP5 ZFYVE27 RAPGEF3 HDAC7 MORN4 PI4K2A UBTD1 HOGA1 SLITRK5 MIR4500
FAM124A MIR4500HG HNRNPA1L2 RRP12 NFKB2 PSD FBXL15 CUEDC2 C10orf95-AS1 C10orf95 MIR146B SERPINE3 MIR5693 ACTR1A NEURL1 UTP14C ALG11 MIR4673 LBX1-AS1 LBX1 LINC01242 VDR TRIM8 MIR4482 GSTO1
SLK GSTO2 ABCC2 AVPI1 ITPRIP GBF1 PCDH9 CALHM1 TSPAN7 SORCS3 RNASEH2B EXOSC1 PGAM1 ZDHHC16 PDCD11 ATP7B INTS6 SAXO2 SLC68A1 MEX3B MIR548Q CEMIP MIR936 COL17A1 SFR1
MRPS31P5 MIR609 OR2T34 GUCY1B2 GPC6-AS2 KAZALD1 TWNK MRPL43 SFXN3 MIR608 PDZD7 LZTS2 SEMA4G UMODL1 TLX1NB TLX1 ARL3 WBP1L RNU6-71P DLEU2 SORCS1 SH3PXD2A CFAP58 STN1 SUFU
ARHGAP19-SLIT1 HUWE1 SLIT1 EFL1 SLF2 SLC19A1 NEK3 NEK5 PAX2 LINC00559 SFXN2 SSX6P DNM1P41 TMPRSS2 AGBL1-AS1 CFAP43 HPSE2 FAM120C CPEB1 LOC283692 LOC338963 AP3B2 LOC283693 WHAMM FSD2
SCARNA15 CROCC GOLGA6L4 ARHGAP11B LOC440300 GOLGA2P7 MIR4515 TM6SF1 PRR20A PRR20B PRR20C PRR20D PRR20E GPC5-AS1 LOC145837 MIR629 TLE3 LINC00593 MIR622 PML C15orf40 RAMAC BTBD1 SH3GL1 LINC00052
RPLP1 KIF23 ANP32A-IT1 MIR4312 EWSAT1 CORO2B FEM1B ITGA11 EEF1DP3 LARP6 THAP10 CFH GOLGA6L5P PDE4D SPESP1 ERG PAQR5 UBQLN2 ANP32A UBXN6 MIR4746 CHAF1A BNC1 HDGFL3 ZXDB
WNK3 LINC00410 SH3GL3 CALML4 UBE2Q2P16 MIR9-3 MIR9-3HG LINC00928 RHCG ZXDA MRPS11 MRPL46 HDGFL2 PHF8 PEX11A PLIN1 PLIN4 CLN6 NMB LINC00933 WDR73 MIR548AP GLCE UQCRBP1 MESP1
MESP2 WDR93 MIR5094 ANPEP ARPIN ARPIN-AP3S2 AP3S2 SKOR1 RLBP1 ABHD2 DEFB132 FANCI POLG IL1RAPL1 ZSCAN2 SCAND2P DET1 TICRR PIAS1 DEFB129 FAM86FP SV2B VPS33B MIR1179 FAM90A1
MIR3529 MIR7-2 AEN ISG20 UGT2B11 TRIB3 SOX12 ZCCHC3 HDDC3 UNC45A MAN2A2 FES FURIN RCCD1 PRC1-AS1 PRC1 LINC00379 SYTL5 PLA2G6 HOMER2 TCF15 CSNK2A1 TSR2 SLC52A3 SRXN1
UBE2Q2P1 PAGE3 FOXR2 USP51 NTRK3-AS1 PAGE5 MTRNR2L10 VCF2 ITIH6 MAP2K5 TBC1D20 ACAN MFGE8 HAPLN3 DEFB128 LRG1 KIF7 NRSN2 ALPK3 BLM SLC25A37 EFL1P1 DEFB126 DEFB127 RBCK1
FGD1 MIR18A MIR92A1 MIR17 MIR20A MIR19A MIR17HG MIR19B1 RRAGB FAAH2 LRRC49 PLIN5 SEC11A FAM110A CT62 PDE8A ANGPT4 AGBL1 KLHL25 MIR1276 MAGEH1 MIR4536-1 PAGE2B SNORA11 MAGED2
SEMA6B KIR3DL3 NTRK3 GYPA SLC28A1 ZNF592 LARGE1 SPIN3 CRTC3 GNL3L MACROD2 GABARAPL3

Low copy number (493):
HTR1F POU1F1 POLA2 MIR4795 DNAJC25-GNG10 CGGBP1 DNAJC25 C3orf38 CHMP2B ZNF654 LINC01555 CBLL2 PHEX PHEX-AS1 DNAH2 TUNAR WASL VGLL3 INE2 TXLNG TOR1AIP1 SMPX SMS CADM2-AS2 RRM2
PHKA2-AS1 EXOC4 MAP7D2 MIR5688 RBBP7 CA5B SCARNA9L RPS6KA3 MBTPS2 KLHL34 PHKA2 MIR23C BEND2 ZRSR2 YY2 SCML1 RS1 CNKSR2 PDHA1 CDKL5 EIF1AX ASTN2-AS1 ARX SCARNA23 EIF2S3
SAT1 CXorf58 SUPT20HL2 SUPT20HL1 ZFX-AS1 ZFX KLHL15 PRDX4 SNORD62A SNORD62B PRRC2B GTF3C4 TTF1 MYMK FAM163B SNORD36B ADAMTS13 RPL7A CACFD1 REXO4 MED22 SNORD36A SNORD36C SURF4 SURF6
SURF2 STKLD1 SLC2A6 SURF1 SNORD24 OBP2B GBGT1 UCK1 DBH SARDH PLPP7 ENOSF1 NINJ2 B4GALNT3 CA5BP1 GRPR MIR548AX BMX AP1S2 S100G LOC728730 LOC729609 PTCHD1 APOO DDX53
EYA2 LOC100287792 TTI1 MED27 TP63 BARHL1 DDX31 POMT1 RALGDS CFAP77 VSTM2L FAM110C FAM78A COL14A1 CELP CLTRN PPEF1 ASB11 RAI2 MIR4768 VEGFD SYAP1 BCLAF3 ACE2 MAP4K3
SCML2 POLA1 DAAM1 SACK1D DHX35 SNORA60 SNORA71E SNHG17 SNORA71D SNORA71A SNHG11 SNORA71B SNORA71C KIAA1755 ADIG RALGAPB MROH8 BPI TGM2 RPRD1B LINC00489 RPN2 TMEM14EP QRFP AIF1L
SPACA9 SETX ADAMTSL2 GTF3C5 LOC339568 NTNG2 PPP1R16B ACTR5 SLC32A1 SAMHD1 MANBAL GHRH BLCAP NNAT VCX2 TAFA1 CTPS2 NHS PIGA REPS2 EXOSC2 CTNNBL1 L3MBTL1 MYBL2 GTSF1L
MAFB EMILIN3 LPIN3 PLCG1 LBP TOX2 CEL GFI1B TSC1 AK8 NUP214 RAPGEF1 PRDM12 TLDC2 SRC ORM2 LINC03122 SAT2 FXR2 SHBG LOC100272217 ARHGAP40 SRSF6 IFT52 TOP1
ZHX3 AK3 FIBCD1 ASS1 ABO IFNA17 PDK3 ROBO1 RBL1 PEX5L ATP1B2 FBP1 FBP2 LINC01270 MIRLET7F1 MIRLET7D MIRLET7A1 SLC71A2 LINC02603 NUTM2F MIR4291 BARX1 PTPDC1 NINJ1 FAM120AOS
ASTN2 FUBP3 LOC100128361 ANKRD19P MIR3651 BICD2 SNORA84 LINC00475 SLC6A5 NOL8 IFNA5 FGD3 OGN ACOT9 LOC100132077 ZNF169 OMD FAM120A2P MBNL1 TADA2A KLHL9 PALM2AKAP2 LOC100128076 IPPK IFNA14
SUSD3 ASPN ABL1 IFNA6 IFNA2 IFNA13 SASS6 FAM120A WNK2 PHF2 ZNF484 LINC00971 FOCAD ASB9 ADGRG2 SH3KBP1 IFNA4 NFIL3 LOC100129316 SPTLC1 MIR4670 MAP3K15 SEPTIN9 LINC01501 SGK2
CADM2 ROR2 AUH MIR3910-1 MIR3910-2 PRIM2 HACD4 ECM2 IFNA22P TP53 IFNA21 IFNA8 IFNA1 IFNB1 CENPP IFNW1 MIR31 HNRNPK QNG1 MIR7-1 SLC28A3 DIRAS2 IFNE LAMC3 CHIAP2
EMP1 ISCA1 RMI1 GKAP1 TUT7 SPATA31D5P SPATA31D4 IDNK UBQLN1 NEUROG1 ALOX15 LOC100506834 GAS1 EPHA3 KIF27 TLE1 GADD45G NAA35 SGSM3 SPATA31D3 SPATA31D1 MIR4289 LOC286238 S1PR3 FAM234B
MIR4290 LOC494127 LINC02872 MIR3153 CKS2 FRMPD4 SPATA31C2 GOLM1 CDK20 GSG1 IARS1 RASEF CTSLP8 SPATA31E1 LOC392364 LOC286370 CARD19 SECISBP2 MIR548AJ2 LOC389765 NXNL2 CTSL CTSL3P LOC440173 SLCO1C1
TLE4 RIN3 UNQ6494 CHD6 FBXO31 SHC3 SEMA4D C9orf153 GBE1 SPIN1 SLCO1B7 NTRK2 MIR548AU RPSAP9 RFK MPP7 VPS13A-AS1 CEP78 SERPINB1 FOXB2 PCA3 PSAT1 NUBPL AGTPBP1 RERGL
ERP27 C9orf40 CARNMT1 DERA MIR3974 PSG2 CAPZA3 PLCZ1 WRNIP1 CCDC146 SLCO1B3 PIR SMCO3 H2AJ WBP11 H4C16 LINC01600 SKP1P2 TRPM6 ART4 ARHGDIB FOXC1 VPS13A STRAP EPS8
ZFAND5 ALDH1A1 FLJ20518 PIR-FIGF C12orf60 PLEKHA5 RORB MIR204 PDE6H MGP LOC100506393 NMRK1 GDA LMO3 DUSP22 GUCY2C MGST1 PPP2R2B CFAP95-DT PTAR1 KDM5A SLCO1B1 MAMDC2-AS1 C9orf57 GNAQ
HUS1B IRF4 PIK3C2G AEBP2 FOXQ1 FOXF2 RERG PCYT1B PLBD1 ATF7IP SMC5-DT CCDC77 LINC00960 FRG2C SLC6A13 VMO1 CHRNE GLTPD2 PSMB6 MINK1 C17orf107 PLD2 TM4SF5 CAMTA2 RNF167
INCA1 SPAG7 ENO3 GP1BA SLC25A11 PFN1 CEMIP2 SLC52A1 KIF1C PIMREG AIPL1 MIR1324 PDE3A ZNF594 USP6 ZNF232 ANXA1 KLF9 SMC5 RPAIN C1QBP MIS12 LOC728392 DERL2 CXCL16
ZMYND15 MED11 ARRB2 RABEP1 PTPRO GNA14 ABHD17B C9orf85 OSTF1 PRUNE2 FRMD3 MIR4520-2 MIR4520-1 ALOX15P1 C17orf100 SLC13A5 CFAP95 PELP1
